CHRNA5
Homo sapiens, Harmonizome dataset Pathway Commons Protein-Protein Interactions

cholinergic receptor, nicotinic, alpha 5 (neuronal). The protein encoded by this gene is a nicotinic acetylcholine receptor subunit and a member of a superfamily of ligand-gated ion channels that mediate fast signal transmission at synapses. These receptors are thought to be heteropentamers composed of separate but similar subunits. Defects in this gene have been linked to susceptibility to lung cancer type 2 (LNCR2).[provided by RefSeq, Jun 2010] (NCBI Entrez Gene Database, 1138)

Link: http://www.ncbi.nlm.nih.gov/gene/1138
Set type: interacting protein
Association: protein-protein associations from low-throughput or high-throughput protein-protein interaction data
Measurement: association by data aggregation

Genes (4):
CANX, CHRNB4, SRPK2, UBC
